Transcription factor: ARNT (aryl hydrocarbon receptor nuclear translocator)
Species: Homo sapiens
Database: TFLink, small-scale evidence

Targets (25):
- AHR (aryl hydrocarbon receptor): chromatin immunoprecipitation assay, inferred by curator [GTRD, ReMap, TRRUST]; PMID 29126285, 19255421, 27924024, 18540824, 8631989, 29087512
- BHLHE40 (basic helix-loop-helix family member e40): chromatin immunoprecipitation assay, inferred by curator [FANTOM4_via_DoRothEA, GTRD, ReMap, TRRUST]; PMID 12354771, 29126285, 20211142, 27924024, 29087512
- BHLHE41 (basic helix-loop-helix family member e41): chromatin immunoprecipitation assay, inferred by curator [FANTOM4_via_DoRothEA, GTRD, ReMap]; PMID 12354771, 29126285, 27924024, 20211142
- BRCA1 (BRCA1 DNA repair associated): chromatin immunoprecipitation assay, inferred by curator [ReMap, TRRUST]; PMID 29087512, 29126285, 16567799
- CA9 (carbonic anhydrase 9): chromatin immunoprecipitation assay, inferred by curator [GTRD, ReMap, TRRUST]; PMID 22387692, 29087512, 29126285, 27924024
- CCNE1 (cyclin E1): chromatin immunoprecipitation assay, inferred by curator [ReMap, TRRUST]; PMID 29126285, 29087512, 21544813
- CDK2 (cyclin dependent kinase 2): chromatin immunoprecipitation assay, inferred by curator [GTRD, ReMap, TRRUST]; PMID 29126285, 29087512, 21544813, 27924024
- CTSD (cathepsin D): chromatin immunoprecipitation assay, inferred by curator [GTRD, TRRUST]; PMID 29087512, 9611253, 27924024
- CYP1A1 (cytochrome P450 family 1 subfamily A member 1): chromatin immunoprecipitation assay, inferred by curator [GTRD, ReMap, TRRUST]; PMID 29126285, 19376845, 12376470, 22387692, 19255421, 27924024 and 2 more
- CYP1B1 (cytochrome P450 family 1 subfamily B member 1): chromatin immunoprecipitation assay, electrophoretic mobility shift assay, inferred by curator [GTRD, HTRI, TRRUST]; PMID 24299737, 12801909, 19376845, 12376470, 19287966, 29087512 and 5 more
- EGLN2 (egl-9 family hypoxia inducible factor 2): chromatin immunoprecipitation assay, inferred by curator [GTRD, ReMap, TRRUST]; PMID 15178343, 29087512, 29126285, 27924024
- EPO (erythropoietin): chromatin immunoprecipitation assay, inferred by curator [KEGG_via_DoRothEA, ReMap, TRRUST]; PMID 29087512, 8663540, 29126285, 27899662
- EPX (eosinophil peroxidase): inferred by curator [TRRUST]; PMID 8663540, 29087512
- ESR1 (estrogen receptor 1): chromatin immunoprecipitation assay, inferred by curator [GTRD, ReMap, TRRUST]; PMID 29087512, 29126285, 27924024, 17991765
- FOS (Fos proto-oncogene, AP-1 transcription factor subunit): chromatin immunoprecipitation assay, inferred by curator [GTRD, ReMap, TRRUST]; PMID 29126285, 29087512, 21544813, 27924024
- GAD1 (glutamate decarboxylase 1): chromatin immunoprecipitation assay, inferred by curator [GTRD, ReMap, TRRUST]; PMID 29087512, 29126285, 27924024, 18335162
- HIF1A (hypoxia inducible factor 1 subunit alpha): chromatin immunoprecipitation assay, inferred by curator [GTRD, ReMap, TRRUST]; PMID 29126285, 14764593, 12239177, 27924024, 29087512
- JUN (Jun proto-oncogene, AP-1 transcription factor subunit): chromatin immunoprecipitation assay, inferred by curator [GTRD, ReMap, TRRUST]; PMID 29126285, 29087512, 21544813, 27924024
- LDHA (lactate dehydrogenase A): chromatin immunoprecipitation assay, inferred by curator [GTRD, IntAct_via_DoRothEA, KEGG_via_DoRothEA, ReMap]; PMID 29126285, 24234451, 27899662, 27924024, 21620138
- LEP (leptin): inferred by curator [TRED]; PMID 17202159
- MFSD2A (MFSD2 lysolipid transporter A, lysophospholipid): chromatin immunoprecipitation assay, inferred by curator [GTRD, ReMap, TRRUST]; PMID 29126285, 29087512, 21736709, 27924024
- RELB (RELB proto-oncogene, NF-kB subunit): chromatin immunoprecipitation assay, inferred by curator [GTRD, ReMap, TRRUST]; PMID 29087512, 29126285, 27924024, 17900530
- TP53RK (TP53 regulating kinase): chromatin immunoprecipitation assay, inferred by curator [IntAct_via_DoRothEA, ReMap]; PMID 29126285, 24234451, 21620138
- UGT1A6 (UDP glucuronosyltransferase family 1 member A6): chromatin immunoprecipitation assay, electrophoretic mobility shift assay, inferred by curator [GTRD, HTRI, ReMap, TRRUST]; PMID 29126285, 9466822, 20854796, 27924024, 29087512, 22900683
- VEGFA (vascular endothelial growth factor A): chromatin immunoprecipitation assay, inferred by curator [GTRD, KEGG_via_DoRothEA, ReMap, TRRUST]; PMID 29126285, 27899662, 27924024, 19020709, 29087512, 16774940
